Gene set: GOMF_HISTONE_H3K27ME3_READER_ACTIVITY
Species: Homo sapiens
Database: MSigDB 2026.2.Hs, GO molecular function
Description: histone H3K27me3 reader activity
Exact source: GO:0061628

Members (14):
- CHD5 (chromodomain helicase DNA binding protein 5)
- TAF1 (TATA-box binding protein associated factor 1)
- LRWD1 (leucine rich repeats and WD repeat domain containing 1)
- H1-2 (H1.2 linker histone, cluster member)
- CDY1 (chromodomain Y-linked 1)
- CDY1B (chromodomain Y-linked 1B)
- CBX4 (chromobox 4)
- CDYL2 (chromodomain Y like 2)
- CDY2B (chromodomain Y-linked 2B)
- TAF7 (TATA-box binding protein associated factor 7)
- HDGFL2 (HDGF like 2)
- CDY2A (chromodomain Y-linked 2A)
- CBX8 (chromobox 8)
- CDYL (chromodomain Y like)
